Kinase: CDK19 (cyclin dependent kinase 19)
Species: Homo sapiens
Database: KEA3, Cheng.PPI library
Content: binding partners compiled by Cheng and colleagues

Interacting proteins (18):
BCL6, CDK7, EIF3F, MED1, MED10, MED12, MED19, MED26, MED28, MED29, MED9, MYCBPAP, RB1CC1, SIRT1, SMARCA4, SRSF7, SUZ12, ZC3H13
